GO term: regulation of metanephric nephron tubule epithelial cell differentiation
Species: Canis lupus familiaris
Database: Gene Ontology annotations
Description: Any process that modulates the frequency, rate or extent of metanephric nephron tubule epithelial cell differentiation.
Identifier: GO:0072307
Parent terms: is a regulation of nephron tubule epithelial cell differentiation
Regulates: regulates metanephric nephron tubule epithelial cell differentiation
Aspect: biological process
Evidence codes: IEA electronic annotation

Genes annotated directly (1):
- LIF (LIF interleukin 6 family cytokine): involved in, IEA
